Organism: Homo sapiens
Source: Harmonizome dataset GO Molecular Function Annotations 2023
Set type: molecular function
Association: gene-molecular function associations from curated gene annotations
Measurement: association by literature curation

Genes (10):
BCDIN3D, MEPCE, LRTOMT, ASMT, COMT, CMTR1, HENMT1, FTSJ3, CMTR2, COQ3

Set: O-methyltransferase activity
Catalysis of the transfer of a methyl group to the oxygen atom of an acceptor molecule. (Gene Ontology, GO_0008171)
Link: http://amigo.geneontology.org/amigo/term/GO:0008171
